Curated Gene Ontology annotations of one organism
Evidence codes: ISS sequence or structural similarity

mitochondrial inner membrane (cellular component, GO:0005743)
- MT-CYB (Cytochrome b): located in, ISS

Organism: Myotis nattereri
